# dendrite morphogenesis (GO:0048813)

Organism: Danio rerio
Source: FishEnrichr library GO Biological Process GeneRIF Predicted zscore
Set type: genes predicted for the term from their co-expression with genes already linked to it

Genes (63):
alcama apc arnt2 asic4a asz1 atp6v1b2b aurka avd bmp15 c1qtnf4 caprin2 cdc14aa cdk5r1b clstn1 cntn2 csnk1db ddx46 diaph2 dmxl2 dnaaf4 elavl4 epb41l5 extl3 fbxw7 foxo3b
foxo6b gphna gpr4 grip2a gsk3ab ift56 islr2 kcnn1b kif5aa lmo4b mapk3 mos msi2b nav3 npas4a npas4l nrxn2a nsfa ntrk3a olfm1a olfm1b ostn pak1 pcdh19 pknox1.2
plxna2 pou4f2 ppp1r12a septin6 six3a snx25 synj1 tbcd tmem67 ttll3 vax2 zic1 zic3
